Organism: Homo sapiens
Source: TargetScan Human 7.2
Method: predicted from conserved seed matches in 3' UTRs; 8mer sites are usually the strongest, then 7mer-m8 and 7mer-A1

Predicted targets whose best site is 7mer-a1 (13):
- TMEM106B (transmembrane protein 106B)
- ARPP19 (cAMP regulated phosphoprotein 19)
- PURB (purine rich element binding protein B)
- PCGF3 (polycomb group ring finger 3)
- TBC1D15 (TBC1 domain family member 15)
- CAPZB (capping actin protein of muscle Z-line subunit beta)
- MGAT4EP (MGAT4 family member E, pseudogene)
- GALNT3 (polypeptide N-acetylgalactosaminyltransferase 3)
- ERCC6L (ERCC excision repair 6 like DNA helicase)
- TMEM168 (transmembrane protein 168)
- SP8 (Sp8 transcription factor)
- GPC4 (glypican 4)
- NSUN5 (NOP2/Sun RNA methyltransferase 5)

Predicted targets whose best site is 7mer-m8 (148):
- ANTXR2 (ANTXR cell adhesion molecule 2)
- ATP2C1 (ATPase secretory pathway Ca2+ transporting 1)
- BACE1 (beta-secretase 1)
- BACH1 (BTB domain and CNC homolog 1)
- BAG1 (BAG cochaperone 1)
- BDP1 (BDP1 general transcription factor IIIB subunit)
- BLOC1S5 (biogenesis of lysosomal organelles complex 1 subunit 5)
- BNC2 (basonuclin zinc finger protein 2)
- BRF2 (BRF2 general transcription factor IIIB subunit)
- C11orf87 (chromosome 11 open reading frame 87)
- CACNB4 (calcium voltage-gated channel auxiliary subunit beta 4)
- CAMK2G (calcium/calmodulin dependent protein kinase II gamma)
- CAMK2N1 (calcium/calmodulin dependent protein kinase II inhibitor 1)
- CAPN3 (calpain 3)
- CASP16P (caspase 16, pseudogene)
- CCDC43 (coiled-coil domain containing 43)
- CCR4 (C-C motif chemokine receptor 4)
- CD40LG (CD40 ligand)
- CHD9 (chromodomain helicase DNA binding protein 9)
- CHL1 (cell adhesion molecule L1 like)
- CHST2 (carbohydrate sulfotransferase 2)
- CLPX (caseinolytic mitochondrial matrix peptidase chaperone subunit X)
- CLVS2 (clavesin 2)
- COPS2 (COP9 signalosome subunit 2)
- CPD (carboxypeptidase D)
- CSF1 (colony stimulating factor 1)
- CSNK1A1 (casein kinase 1 alpha 1)
- CTBP2 (C-terminal binding protein 2)
- CTDSPL2 (CTD small phosphatase like 2)
- CTNNBL1 (catenin beta like 1)
- CYCS (cytochrome c, somatic)
- DCAF17 (DDB1 and CUL4 associated factor 17)
- DENND6A (DENN domain containing 6A)
- DHFR (dihydrofolate reductase)
- DNMT3A (DNA methyltransferase 3 alpha)
- ELOVL4 (ELOVL fatty acid elongase 4)
- EPC1 (enhancer of polycomb 1)
- EXOC8 (exocyst complex component 8)
- EYA3 (EYA transcriptional coactivator and phosphatase 3)
- FBXO42 (F-box protein 42)
- G6PC3 (glucose-6-phosphatase catalytic subunit 3)
- GAN (gigaxonin)
- GAREM1 (GRB2 associated regulator of MAPK1 subtype 1)
- GNB4 (G protein subunit beta 4)
- GREB1 (growth regulating estrogen receptor binding 1)
- HCN1 (hyperpolarization activated cyclic nucleotide gated potassium channel 1)
- HELLS (helicase, lymphoid specific)
- HELZ (helicase with zinc finger)
- HMGB3 (high mobility group box 3)
- IARS2 (isoleucyl-tRNA synthetase 2, mitochondrial)
- IDE (insulin degrading enzyme)
- IGDCC4 (immunoglobulin superfamily DCC subclass member 4)
- IL1RAPL1 (interleukin 1 receptor accessory protein like 1)
- ITGA11 (integrin subunit alpha 11)
- ITGB8 (integrin subunit beta 8)
- KAZN (kazrin, periplakin interacting protein)
- KCNK10 (potassium two pore domain channel subfamily K member 10)
- KCNK12 (potassium two pore domain channel subfamily K member 12)
- KDM5B (lysine demethylase 5B)
- KIF26B (kinesin family member 26B)
- KIN (Kin17 DNA and RNA binding protein)
- KLF12 (KLF transcription factor 12)
- KLHL11 (kelch like family member 11)
- LINGO2 (leucine rich repeat and Ig domain containing 2)
- LNPEP (leucyl and cystinyl aminopeptidase)
- LRP6 (LDL receptor related protein 6)
- MAP1B (microtubule associated protein 1B)
- MAPKAPK3 (MAPK activated protein kinase 3)
- MBD5 (methyl-CpG binding domain protein 5)
- MDH2 (malate dehydrogenase 2)
- MLLT3 (MLLT3 super elongation complex subunit)
- MRRF (mitochondrial ribosome recycling factor)
- MRTFB (myocardin related transcription factor B)
- MTSS1 (MTSS I-BAR domain containing 1)
- MYH9 (myosin heavy chain 9)
- NFIB (nuclear factor I B)
- NKAP (NFKB activating protein)
- NKD1 (NKD inhibitor of Wnt signaling pathway 1)
- NPAS3 (neuronal PAS domain protein 3)
- NRP2 (neuropilin 2)
- NSG2 (neuronal vesicle trafficking associated 2)
- NUAK1 (NUAK family kinase 1)
- NUDT3 (nudix hydrolase 3)
- PAPOLG (poly(A) polymerase gamma)
- PCED1A (PC-esterase domain containing 1A)
- PCSK1 (proprotein convertase subtilisin/kexin type 1)
- PDCD4 (programmed cell death 4)
- PDE3A (phosphodiesterase 3A)
- PDZD2 (PDZ domain containing 2)
- PEX19 (peroxisomal biogenesis factor 19)
- PLAG1 (PLAG1 zinc finger)
- PLXNA4 (plexin A4)
- PP13439
- PRP4K (pre-mRNA processing factor kinase PRP4K)
- PSMD5 (proteasome 26S subunit, non-ATPase 5)
- PSMD9 (proteasome 26S subunit, non-ATPase 9)
- PTEN (phosphatase and tensin homolog)
- PTPRG (protein tyrosine phosphatase receptor type G)
- PTPRJ (protein tyrosine phosphatase receptor type J)
- PURA (purine rich element binding protein A)
- QTMAN (queuosine-tRNA mannosyltransferase)
- RAB11A (RAB11A, member RAS oncogene family)
- RABIF (RAB interacting factor)
- RBM8A (RNA binding motif protein 8A)
- RIMKLB (ribosomal modification protein rimK like family member B)
- RNF121 (ring finger protein 121)
- RP11-1055B8.7
- RPL14 (ribosomal protein L14)
- RPS6 (ribosomal protein S6)
- RPS6KA3 (ribosomal protein S6 kinase A3)
- RYK (receptor like tyrosine kinase)
- SC5D (sterol-C5-desaturase)
- SELENOH (selenoprotein H)
- SETD9 (SET domain containing 9)
- SF3A3 (splicing factor 3a subunit 3)
- SH3BGRL2 (SH3 domain binding glutamate rich protein like 2)
- SH3PXD2A (SH3 and PX domains 2A)
- SLC39A8 (solute carrier family 39 member 8)
- SLC60A2 (solute carrier family 60 member 2)
- SLC9A3-OT1 (SLC9A3 3' UTR overlapping transcript 1)
- SLITRK1 (SLIT and NTRK like family member 1)
- SMARCC1 (SWI/SNF related BAF chromatin remodeling complex subunit C1)
- SON (SON DNA and RNA binding protein)
- SPAG6 (sperm associated antigen 6)
- SPIRE1 (spire type actin nucleation factor 1)
- SRRM2 (serine/arginine repetitive matrix 2)
- SURF2 (surfeit 2)
- TEAD1 (TEA domain transcription factor 1)
- TLL2 (tolloid like 2)
- TMEM236 (transmembrane protein 236)
- TMEM254 (transmembrane protein 254)
- TMUB2 (transmembrane and ubiquitin like domain containing 2)
- TTN (titin)
- TULP4 (TUB like protein 4)
- TWIST1 (twist family bHLH transcription factor 1)
- UBAP2L (ubiquitin associated protein 2 like)
- USP46 (ubiquitin specific peptidase 46)
- VAMP1 (vesicle associated membrane protein 1)
- XPO1 (exportin 1)
- YIPF6 (Yip1 domain family member 6)
- YY1 (YY1 transcription factor)
- ZC3H12C (zinc finger CCCH-type containing 12C)
- ZC3H14 (zinc finger CCCH-type containing 14)
- ZDHHC13 (zDHHC palmitoyltransferase 13)
- ZNF248 (zinc finger protein 248)
- ZNF536 (zinc finger protein 536)
- ZNF608 (zinc finger protein 608)
- ZNRF1 (zinc and ring finger 1)

Predicted targets whose best site is 8mer (85):
- ADAM22 (ADAM metallopeptidase domain 22)
- APBB2 (amyloid beta precursor protein binding family B member 2)
- ARID2 (AT-rich interaction domain 2)
- ASXL2 (ASXL transcriptional regulator 2)
- ATP13A3 (ATPase 13A3)
- ATP2B1 (ATPase plasma membrane Ca2+ transporting 1)
- BICDL1 (BICD family like cargo adaptor 1)
- CCNG1 (cyclin G1)
- CEP57L1 (centrosomal protein 57 like 1)
- CPEB3 (cytoplasmic polyadenylation element binding protein 3)
- CRIPT (CXXC repeat containing interactor of PDZ3 domain)
- CRP (C-reactive protein)
- CXCL1 (C-X-C motif chemokine ligand 1)
- CXCL2 (C-X-C motif chemokine ligand 2)
- CYSLTR1 (cysteinyl leukotriene receptor 1)
- DDHD1 (DDHD domain containing 1)
- DGKH (diacylglycerol kinase eta)
- EPHA4 (EPH receptor A4)
- ERO1A (endoplasmic reticulum oxidoreductase 1 alpha)
- EXOC5 (exocyst complex component 5)
- FGF14 (fibroblast growth factor 14)
- FOXP1 (forkhead box P1)
- FRS2 (fibroblast growth factor receptor substrate 2)
- GATAD2B (GATA zinc finger domain containing 2B)
- GBP1 (guanylate binding protein 1)
- GBP3 (guanylate binding protein 3)
- GDAP2 (ganglioside induced differentiation associated protein 2)
- GFRA1 (GDNF family receptor alpha 1)
- GPR137C (G protein-coupled receptor 137C)
- GPRASP3 (G protein-coupled receptor associated sorting protein family member 3)
- HNRNPA3 (heterogeneous nuclear ribonucleoprotein A3)
- HNRNPDL (heterogeneous nuclear ribonucleoprotein D like)
- HSPA9 (heat shock protein family A (Hsp70) member 9)
- ID4 (inhibitor of DNA binding 4)
- IL6ST (interleukin 6 cytokine family signal transducer)
- IRS2 (insulin receptor substrate 2)
- KIAA1586 (KIAA1586)
- KLHL7 (kelch like family member 7)
- KRAS (KRas proto-oncogene, GTPase)
- LEP (leptin)
- MCTP1 (multiple C2 and transmembrane domain containing 1)
- MED1 (mediator complex subunit 1)
- MEIS1 (Meis homeobox 1)
- MINDY2 (MINDY lysine 48 deubiquitinase 2)
- MPP7 (MAGUK p55 scaffold protein 7)
- MRPL18 (mitochondrial ribosomal protein L18)
- MTMR4 (myotubularin related protein 4)
- NAA50 (N-alpha-acetyltransferase 50, NatE catalytic subunit)
- NAP1L1 (nucleosome assembly protein 1 like 1)
- NDP (norrin cystine knot growth factor NDP)
- NFATC2IP (nuclear factor of activated T cells 2 interacting protein)
- NUDT5 (nudix hydrolase 5)
- NYAP2 (neuronal tyrosine-phosphorylated phosphoinositide-3-kinase adaptor 2)
- ORMDL2 (ORMDL sphingolipid biosynthesis regulator 2)
- PAK5 (p21 (RAC1) activated kinase 5)
- POU6F2 (POU class 6 homeobox 2)
- PPM1A (protein phosphatase, Mg2+/Mn2+ dependent 1A)
- RAB18 (RAB18, member RAS oncogene family)
- RASSF5 (Ras association domain family member 5)
- RAVER2 (ribonucleoprotein, PTB binding 2)
- RCOR1 (REST corepressor 1)
- SESTD1 (SEC14 and spectrin domain containing 1)
- SLC25A12 (solute carrier family 25 member 12)
- SLC25A14 (solute carrier family 25 member 14)
- SLC7A11 (solute carrier family 7 member 11)
- SMAD2 (SMAD family member 2)
- SMIM10 (small integral membrane protein 10)
- SNX16 (sorting nexin 16)
- ST6GALNAC5 (ST6 N-acetylgalactosaminide alpha-2,6-sialyltransferase 5)
- STC2 (stanniocalcin 2)
- TAP1 (transporter 1, ATP binding cassette subfamily B member)
- TASOR2 (transcription activation suppressor family member 2)
- TPR (translocated promoter region, nuclear basket protein)
- TRHDE (thyrotropin releasing hormone degrading enzyme)
- TTC14 (tetratricopeptide repeat domain 14)
- UBE2E3 (ubiquitin conjugating enzyme E2 E3)
- XRCC5 (X-ray repair cross complementing 5)
- ZFHX3 (zinc finger homeobox 3)
- ZFP91 (ZFP91 zinc finger protein, atypical E3 ubiquitin ligase)
- ZKSCAN1 (zinc finger with KRAB and SCAN domains 1)
- ZMPSTE24 (zinc metallopeptidase STE24)
- ZNF148 (zinc finger protein 148)
- ZNF250 (zinc finger protein 250)
- ZNF667 (zinc finger protein 667)
- ZNF70 (zinc finger protein 70)

microRNA family: miR-532-5p
